TCEA2 (transcription elongation factor A2)
Homo sapiens, ChIP-Atlas target genes

Method: ChIP-seq peaks within 1 kb of the transcription start site, averaged over public experiments; at most 1,000 genes are listed

Genes ranked by mean peak score (306):
WDR74, SIRT4, GSTA4, RPS29, NPAS4, POLDIP3, PGK1, C12orf57, H4C12, H4C11, PRMT5, KNL1, CFAP418, PARP2, NCOA7, SACM1L, DDIT4, H4C15, H4C14, ZBTB4, RPL5, POLR2A, POLR3E, B4GAT1, PRDX1,
MTRFR, LTA4H, SHF, TTI2, SCRT1, H2AX, PEX39, H4C3, H1-2, SLC38A2, MT2A, FLOT1, EIF4A2, PPIA, PPP6R3, POLR3D, H4C5, CCDC107, XKR7, FBXO31, CCDC80, FAM53C, CDC25C, LUC7L2, H4C4,
FMC1-LUC7L2, FMC1, KMT2A, KLF6, DVL2, GADD45B, SRSF7, POLG, DTNA, ZC3H10, CCNL1, THOC6, HCFC1R1, H3C15, H3C14, PYGO2, LOC101928120, TATDN1, NDUFB9, ZNF248, H2BC4, H2AC6, DNAJB4, S100A6, RAB11A,
CABYR, HSPA6, EEF1A1, MAN2C1, MYLIP, HEXIM1, ZFP36L1, CCDC88A, ILF2, BCAR3, ERAP1, SRSF6, KMT5B, H2BC21, H2AC21, H2AC20, SP3, CSKMT, C11orf98, SGF29, ANG, ZFP36L2, SLFN5, TIA1, ZCWPW1,
MEPCE, KCNIP3, DUSP1, ZNF180, ZNF672, SMN2, SMN1, SAV1, DDX59, HNRNPH1, WDR11, PIK3R3, EIF1, TRA2B, GLUL, EHHADH, THOC3, NSFL1C, RPS3A, RDH14, PCNA, NDUFC2-KCTD14, NDUFC2, CCN1, H4C8,
TMEM259, SLF2, H2BC5, H1-4, SCD, G3BP1, EIF3E, RAD54L2, IQSEC3, RITA1, NDUFS4, DDX54, SDC4, DRG1, TOB2, ZNF33A, PLK3, IER3, DPP9, ZFP36, USP47, RSRP1, HTR5A, FTL, H3C7,
H3-3B, PCNX4, ITGB3BP, INTS6, H2AC19, H2AC18, EFCAB7, B4GALT7, H4C16, DENND6A, BEGAIN, MSTO1, EED, H4C6, TMSB10, GTF3C3, ZNF250, CDK5RAP1, TAF4, C5orf24, ZSCAN22, SERPINE1, BTG1, MTF2, MRPL53,
HECTD2, DSCC1, CSNK1G3, C19orf48P, EBAG9, TUBA1C, NFYC, GLRA1, FUS, CCDC85B, BRMS1L, PCIF1, HSP90AA1, H4C2, ACTB, PARVA, CSRNP2, CAST, ZNF18, WDR6, SERF1B, SERF1A, H2BC17, H2AC17, UBE2S,
ANKRD36C, TMBIM4, GADD45A, BNIP1, ARL15, RPS4X, RNF220, POLR2K, NPM1, FH, DARS1, KLF7, AP3B1, WDR5B, TAF1D, NBN, CPEB2, CHD1, BKGD, AGK, SAR1B, H3C2, DNAJC9, RGMB, CNOT8,
PCYT1A, MCL1, FER, WDR24, SERPINH1, CUL5, SRCAP, RFX3, PRKRIP1, NDUFS7, LOC730183, HDAC7, ZNF518A, SLC22A4, MAT2A, GTF2H2C_2, GTF2H2, TSLIG3B, FAM193A, SCRIB, C1RL, MAP3K2, INTS2, TUBA1B, SLC20A1,
DDAH2, ZNF397, IPO4, INSIG1, DPY19L4, MEIG1, FRA10AC1, SUMF2, MYC, POLG2, GTF2IRD2B, TSC22D3, SKP1, SERPINB8, TACO1, PABPC1, ALKBH3, CDKN1A, UBC, PCBP4, RIPK1, POFUT4, BLOC1S2, JMJD7-PLA2G4B, JMJD7,
BMS1, LOC100287896, LIPT2, TEX264, SLC25A28, MRPL48, MFAP3, FAM114A2, DRAM1, BRWD1, PHIP, PAXBP1, STARD7, TMEM44, ERLEC1, ASB3, TAF9, RAD17, AK6, H1-3, PPIF, INO80C, ZBTB44, CREBZF, ZNF3,
MTAP, KCTD7, INTS5, GABPB2, USP48, EIF2D
